GO term: CoA-transferase activity
Species: Xenopus laevis
Database: Gene Ontology annotations
Description: Catalysis of the transfer of a coenzyme A (CoA) group from one compound (donor) to another (acceptor).
Identifier: GO:0008410
Parent terms: is a transferase activity, transferring sulphur-containing groups
Child terms with annotated genes: succinyl-CoA:3-oxo-acid CoA-transferase activity (2); succinate-hydroxymethylglutarate CoA-transferase activity (1)
Aspect: molecular function
Evidence codes: IEA electronic annotation

Genes annotated directly (2):
- oxct1.L (3-oxoacid CoA-transferase 1 L homeolog): enables, IEA
- oxct1.S (3-oxoacid CoA-transferase 1 S homeolog): enables, IEA

Further genes annotated to more specific terms (1):
sugct.L
